Disease: Deafness
Species: Mus musculus
Database: Rat Genome Database disease ontology annotations
Description: A general term for the complete loss of the ability to hear from both ears.
Identifier: DOID:9008681
Synonyms: Acquired Deafness; Bilateral Deafness; Complete Hearing Loss; Deaf Mutism; Extreme Hearing Loss; Prelingual Deafness
Parent terms: is a Hearing Loss
Child terms with annotated genes: nonsyndromic deafness (183); temtamy preaxial brachydactyly syndrome (1); Muckle-Wells syndrome (2); Perrault syndrome (11); ITM2B-related cerebral amyloid angiopathy 2 (1); hereditary sensory neuropathy type 1E (1); Burn-McKeown syndrome (1); autosomal dominant congenital deafness with onychodystrophy (1); X-linked intellectual disability-hypotonic facies syndrome-1 (2); X-linked mental retardation Gustavson type (1); Siddiqi syndrome (1); multiple synostoses syndrome 1 (2); Tietz syndrome (1); 3-methylglutaconic aciduria with deafness, encephalopathy, and Leigh-like syndrome (2); X-linked Alport syndrome (5); autosomal dominant nonsyndromic deafness 65 (1); high myopia-sensorineural deafness syndrome (1); Keipert syndrome (1); X-linked retinitis pigmentosa and sinorespiratory infections (2); LEUKOENCEPHALOPATHY, PROGRESSIVE, INFANTILE-ONSET, WITH OR WITHOUT DEAFNESS (1); COLOBOMA, OSTEOPETROSIS, MICROPHTHALMIA, MACROCEPHALY, ALBINISM, AND DEAFNESS (1); Fine-Lubinsky Syndrome (3); Hypokalemic Tubulopathy and Deafness (1); DEAFNESS, CATARACT, IMPAIRED INTELLECTUAL DEVELOPMENT, AND POLYNEUROPATHY (1); Mandibular Hypoplasia, Deafness, Progeroid Features, and Lipodystrophy Syndrome (1); DEAFNESS, CONGENITAL, AND ADULT-ONSET PROGRESSIVE LEUKOENCEPHALOPATHY (1); Sinoatrial Node Dysfunction and Deafness (1); Deaf-Blind Disorders (42); Keratitis-Ichthyosis-Deafness Syndrome (2); Noninsulin-Dependent Diabetes Mellitus with Deafness (3); Congenital Myopathy with Neuropathy and Deafness (1)
Evidence codes: IAGP association of genotype and phenotype; IDA direct assay; IMP mutant phenotype; ISO sequence orthology

Genes annotated directly (57):
- Kcne1 (potassium voltage-gated channel, Isk-related subfamily, member 1): ISO from ClinVar PMID:10973849
- Jag1 (jagged 1): ISO from CTD PMID:12022040; ISO from ClinVar PMID:25741868
- mt-Rnr1 (12S rRNA, mitochondrial): ISO from CTD PMID:12031626
- Ildr1 (immunoglobulin-like domain containing receptor 1): ISO from ClinVar PMID:21255762
- Esr2 (estrogen receptor 2 (beta)): IMP PMID:19293293
- Gjb2 (gap junction protein, beta 2): IMP PMID:22975134; ISO from ClinVar PMID:10204859; ISO from CTD PMID:16172043
- Lrrc51 (leucine rich repeat containing 51): ISO from CTD PMID:18953341
- Myo7a (myosin VIIA): IAGP PMID:22381527; IAGP PMID:9680294; ISO PMID:15965244; 1 more
- Triobp (TRIO and F-actin binding protein): ISO from ClinVar PMID:24033266
- Pold1 (polymerase (DNA directed), delta 1, catalytic subunit): ISO from CTD PMID:23770608
- Otof (otoferlin): IMP PMID:17055430; ISO from ClinVar PMID:12525542; ISO from CTD PMID:17967520
- Aqp4 (aquaporin 4): IMP PMID:11406631
- Bdnf (brain derived neurotrophic factor): ISO from CTD PMID:18607918 | treatment, IDA PMID:23150788; ISO PMID:21452221
- Msrb3 (methionine sulfoxide reductase B3): ISO from ClinVar PMID:25741868
- Smad4 (SMAD family member 4): ISO from CTD PMID:22158539
- Serac1 (serine active site containing 1): ISO from CTD PMID:22683713
- Cacna1d (calcium channel, voltage-dependent, L type, alpha 1D subunit): IMP PMID:10929716; ISO from CTD PMID:15357422
- Cldn14 (claudin 14): ISO from CTD PMID:11163249 | susceptibility, ISO PMID:11163249
- Kcnj10 (potassium inwardly-rectifying channel, subfamily J, member 10): IMP PMID:12618319
- Kcnq1 (potassium voltage-gated channel, subfamily Q, member 1): ISO PMID:16368876
- Mitf (melanogenesis associated transcription factor): ISO from CTD PMID:9158138
- Myh9 (myosin, heavy polypeptide 9, non-muscle): ISO from ClinVar PMID:10973259
- Pcdh15 (protocadherin 15): ISO from ClinVar; ISO from CTD PMID:10978835; ISO PMID:19151506
- Igf1 (insulin-like growth factor 1): IMP PMID:20661454
- Diaph1 (diaphanous related formin 1): ISO from ClinVar PMID:24781755
- Ids (iduronate 2-sulfatase): ISO from ClinVar PMID:25741868
- Tmc1 (transmembrane channel-like gene family 1): ISO from ClinVar PMID:11850618
- Cdc14a (CDC14 cell division cycle 14A): ISO from CTD PMID:29293958
- Kcnk10 (potassium channel, subfamily K, member 10): ISO PMID:17884299
- Ush1g (USH1 protein network component sans): ISO PMID:12588794; ISO from ClinVar PMID:25741868
- Pola1 (polymerase (DNA directed), alpha 1): ISO from ClinVar PMID:25741868
- Kcnk3 (potassium channel, subfamily K, member 3): ISO PMID:17884299
- Pjvk (pejvakin): ISO from ClinVar PMID:17301963; ISO from CTD PMID:17329413
- Ak2 (adenylate kinase 2): ISO from CTD PMID:19043416
- Eps8 (EGFR pathway substrate 8): ISO from ClinVar PMID:25741868
- Gjb1 (gap junction protein, beta 1): treatment, IDA PMID:21813206
- Tmtc2 (transmembrane and tetratricopeptide repeat containing 2): ISO from CTD PMID:27311106
- Cdh23 (cadherin related 23 (otocadherin)): ISO from ClinVar PMID:30303587
- Slc19a2 (solute carrier family 19 (thiamine transporter), member 2): ISO PMID:10391221
- Loxhd1 (lipoxygenase homology domains 1): ISO from ClinVar PMID:19732867
- Trio (triple functional domain (PTPRF interacting)): ISO from ClinVar PMID:25741868
- Crym (crystallin, mu): ISO PMID:12471561
- Ret (ret proto-oncogene): ISO PMID:16738479
- Pax3 (paired box 3): ISO from CTD PMID:14556253
- Kcnk1 (potassium channel, subfamily K, member 1): ISO PMID:17884299
- Afg2a (AFG2 AAA ATPase homolog A): ISO from ClinVar PMID:25741868
- Pou4f3 (POU domain, class 4, transcription factor 3): ISO PMID:9506947
- Adgrv1 (adhesion G protein-coupled receptor V1): ISO from ClinVar PMID:25741868
- Coch (cochlin): susceptibility, ISO PMID:9806553
- Gjb3 (gap junction protein, beta 3): ISO from CTD PMID:9843210
- Pou3f4 (POU domain, class 3, transcription factor 4): ISO from ClinVar PMID:29287890; ISO PMID:7839145; ISO PMID:9298820
- Slc26a5 (solute carrier family 26, member 5): ISO from CTD PMID:12719379
- mt-Nd5 (NADH dehydrogenase 5, mitochondrial): ISO from ClinVar PMID:28027978
- Col4a5 (collagen, type IV, alpha 5): ISO from ClinVar PMID:25741868
- Adgrg1 (adhesion G protein-coupled receptor G1): ISO from ClinVar PMID:25741868
- Espn (espin): IAGP PMID:10975527; ISO from CTD PMID:15286153; ISO from ClinVar PMID:25741868
- Slc26a4 (solute carrier family 26, member 4): IMP PMID:17299139; ISO from ClinVar PMID:11317356; ISO PMID:12676893; 4 more

Genes annotated directly: ISO from ClinVar (15):
- Ankrd11 (ankyrin repeat domain 11)
- Bdp1 (B double prime 1, subunit of RNA polymerase III transcription initiation factor IIIB)
- Clcnka (chloride channel, voltage-sensitive Ka)
- Gli2 (GLI-Kruppel family member GLI2)
- Gpsm2 (G-protein signalling modulator 2 (AGS3-like, C. elegans))
- Grxcr1 (glutaredoxin, cysteine rich 1)
- Lhfpl5 (lipoma HMGIC fusion partner-like 5)
- Marveld2 (MARVEL (membrane-associating) domain containing 2)
- Myo15a (myosin XVA)
- Otog (otogelin)
- Polr2c (polymerase (RNA) II (DNA directed) polypeptide C)
- Ptprq (protein tyrosine phosphatase receptor type Q)
- Tbc1d24 (TBC1 domain family, member 24)
- Tmprss3 (transmembrane protease, serine 3)
- Whrn (whirlin)

Further genes annotated to more specific terms (206):
Minar2, Diaph3, Mettl13, Eral1, Mcm2, Ppip5k2, Ush2a, Nog, Osbpl2, Twnk, Pi4kb, Camk2b, Tmem132e, Prom1, Eps8l2, Gjb4, Cgn, Foxi1, Crx, mt-Tk, S1pr2, Lmx1a, Msx1, Sirt3, Abcc1,
Afg2b, Trrap, Gpc4, Cabp2, Tnc, Kcnq4, Epha10, Thoc1, Gsk3b, Msr1, Eya4, 2700049A03Rik, P2rx2, Cryl1, Ecscr, Pitx2, Strc, Togaram2, Ccdc50, Fitm2, Ap1b1, Grap, Clcn3, Tjp2, Clrn1,
Gsdme, Fgfrl1, Coq8a, Dgkq, Slitrk6, Tprn, Gjb6, Il1rn, mt-Tl1, Kif11, Pls1, Dmxl2, Pdzd7, Cd164, Tspear, Por, Kifbp, Cat, Rai1, Hars2, Tmie, Trmu, Atoh1, Serpinb6a, Chsy1,
Otoa, Lars2, Fbn1, Fmn1, Mpdz, Col11a1, Cdk13, Aifm1, Itm2b, Wbp2, Rab33a, Gipc3, Stx4a, Dspp, Hdac6, Pkhd1l1, Arsg, Clrn2, Alg10, Nlrp3, Cib2, Atp6v1b1, Pde1c, Syne4, Ctbp1,
Usp48, Dap3, Atp6v1b2, Rdx, Adamts1, Col4a4, Pnpt1, Actg1, Psap, Sptbn4, Cep135, Hsd17b4, Ceacam16, Clic5, Clpp, Slc44a4, Tgfb3, Ccdc40, Klc2, Spns2, Mir96, Camk2a, Met, Dysf, Myo1a,
Hgf, Myo6, Grxcr2, Zfhx4, Tmtc4, Atp11a, Atrx, Wfs1, Six1, Huwe1, Elmod3, Rbmx, Cldn9, Gpr156, H1f4, Ush1c, Rpgr, Col4a6, Homer2, Tecta, Atp2b2, Slc17a8, Slc52a2, Otogl, Tmem43,
Greb1l, mt-Te, Gm17455, Ryr1, Fshr, Esrp1, Txnl4a, Hars1, Col11a2, Prps1, Eif4ebp3, Grhl2, Coasy, Zc3h12c, Myh14, Nars2, Cep250, Cnksr1, Gpn2, Tgfa, Cisd2, Timm8a1, Gdf5, Scd3, Kars1,
Esrrb, Dcdc2a, Dnmt1, mt-Ts2, Kcnj16, mt-Nd1, Psmc3, Hdlbp, Map1b, Gprasp2, Diablo, Gab1, Slc12a2, Mpzl2, Fn1, Tomt, Trpv4, Bsnd, Adcy1, Ror1, Myo3a, Kitl, Prph2, Mrpl49, Lmna,
Slc39a13, Slc4a7, Ripor2, Gas2, Smpx, Rest
